Disease: Charcot-Marie-Tooth disease type 4J
Species: Rattus norvegicus
Database: Rat Genome Database disease ontology annotations
Description: A Charcot-Marie-Tooth disease type 4 that has material basis in compound heterozygous mutations in the FIG4 gene on chromosome 6q21.
Identifier: DOID:0110184
Synonyms: autosomal recessive Charcot-Marie-Tooth disease type 4J; Charcot-Marie-Tooth disease, demyelinating, type 4J; CMT4J
Parent terms: is a Charcot-Marie-Tooth disease type 4; is a autosomal recessive disease
Evidence codes: ISO sequence orthology; ISS sequence or structural similarity

Genes annotated directly (1):
- Fig4 (FIG4 phosphoinositide 5-phosphatase): ISO from CTD; ISO from OMIM; ISO from ClinVar PMID:16199547; 1 more
